Disease: mitochondrial complex III deficiency nuclear type 1
Species: Mus musculus
Database: Rat Genome Database disease ontology annotations
Description: A mitochondrial complex III deficiency characterized by onset at birth of lactic acidosis, hypotonia, hypoglycemia, failure to thrive, encephalopathy, and delayed psychomotor development and that has material basis in homozygous or compound heterozygous mutation in the nuclear-encoded BCS1L gene on chromosome 2q35.
Identifier: DOID:0080111
Synonyms: MC3DN1
Parent terms: is a mitochondrial complex III deficiency
Evidence codes: IAGP association of genotype and phenotype; ISO sequence orthology

Genes annotated directly (5):
- Arid1b (AT-rich interaction domain 1B): ISO from ClinVar
- Bcs1l (BCS1 homolog, ubiquinol-cytochrome c reductase complex chaperone): IAGP from MouseDO; ISO from OMIM; ISO from ClinVar PMID:11528392
- Lyrm7 (LYR motif containing 7): ISO from CTD; ISO from ClinVar PMID:25741868
- Ryr1 (ryanodine receptor 1, skeletal muscle): ISO from ClinVar PMID:25741868
- Ttc19 (tetratricopeptide repeat domain 19): ISO from CTD PMID:21278747

Genes annotated directly: ISO from CTD (6):
- Cyc1 (cytochrome c-1)
- Uqcc2 (ubiquinol-cytochrome c reductase complex assembly factor 2)
- Uqcc3 (ubiquinol-cytochrome c reductase complex assembly factor 3)
- Uqcrb (ubiquinol-cytochrome c reductase binding protein)
- Uqcrc2 (ubiquinol cytochrome c reductase core protein 2)
- Uqcrq (ubiquinol-cytochrome c reductase, complex III subunit VII)
